microRNA set: TRIM42
Species: Homo sapiens
Database: miEAA, miRTarBase mature

microRNAs (8):
- hsa-miR-3618
- hsa-miR-654-3p
- hsa-miR-934
- hsa-miR-5580-3p
- hsa-miR-6867-5p
- hsa-miR-138-1-3p
- hsa-miR-223-5p
- hsa-miR-511-3p
